# regulation of translational initiation in response to stress

Organism: Sus scrofa
Source: Gene Ontology annotations
Aspect: biological process
Evidence codes: IEA electronic annotation

Any process that modulates the frequency, rate or extent of translation initiation, as a result of a stimulus indicating the organism is under stress.

Genes annotated directly (1):
- PPP1R15A (protein phosphatase 1 regulatory subunit 15A): involved in, IEA

Further genes annotated to more specific terms (3):
- DNAJC3 (DnaJ heat shock protein family (Hsp40) member C3)
- IMPACT (impact RWD domain protein)
- NCK1 (NCK adaptor protein 1)

Identifier: GO:0043558
Synonyms: regulation of translation initiation in response to stress
Parent terms: is a regulation of translational initiation; is a regulation of translation in response to stress
Child terms with annotated genes: regulation of translation initiation in response to endoplasmic reticulum stress (2); regulation of cytoplasmic translational initiation in response to stress (1)
